Organism: Homo sapiens
Source: Enrichr library Jensen COMPARTMENTS
Set type: proteins located in a subcellular compartment
Resource: http://compartments.jensenlab.org/

Genes (18):
- ACTG1 (actin gamma 1)
- SLC8A1 (solute carrier family 8 member A1)
- TSC2 (TSC complex subunit 2)
- CKMT1B (creatine kinase, mitochondrial 1B)
- MT3 (metallothionein 3)
- RYR3 (ryanodine receptor 3)
- CKMT1A (creatine kinase, mitochondrial 1A)
- G0S2 (G0/G1 switch 2)
- CKB (creatine kinase B)
- WDTC1 (WD and tetratricopeptide repeats 1)
- TPM1 (tropomyosin 1)
- TBXT (T-box transcription factor T)
- CKMT2 (creatine kinase, mitochondrial 2)
- GAPDH (glyceraldehyde-3-phosphate dehydrogenase)
- CKM (creatine kinase, M-type)
- SAMHD1 (SAM and HD domain containing deoxynucleoside triphosphate triphosphohydrolase 1)
- BHMT (betaine--homocysteine S-methyltransferase)
- AMPD1 (adenosine monophosphate deaminase 1)

Gene list: Cytosolic creatine kinase complex
